Differentiating oligodendrocyte, Brain
Mus musculus, CellMarker 2.0

Papers: Molecular and anatomical organization of the dorsal raphe nucleus. eLife 2019 (PMID 31411560)
Tissue: Brain
Condition: normal

Marker genes (3):
- Enpp6 (ectonucleotide pyrophosphatase/phosphodiesterase 6): experiment (PMID 31411560)
- Olig1 (oligodendrocyte transcription factor 1): experiment (PMID 31411560)
- Gpr17 (G protein-coupled receptor 17): experiment (PMID 31411560)
